Organism: Mus musculus
Source: miEAA, miRTarBase mature

microRNAs (4):
- mmu-miR-126a-5p
- mmu-miR-3473d
- mmu-miR-674-5p
- mmu-miR-881-3p

microRNA set: Pola2
